Organism: Homo sapiens
Source: HGNC gene groups

Members (1):
- OR55B1P (olfactory receptor family 55 subfamily B member 1 pseudogene)

Gene group: Olfactory receptors, family 55 (OR55)
Identifier: HGNC group 166
Parent terms: subgroup of Olfactory receptors (OR)
